Organism: Mus musculus
Source: Gene Ontology annotations
Aspect: molecular function
Evidence codes: IBA biological aspect of ancestor; IDA direct assay; IEA electronic annotation; IMP mutant phenotype; ISO sequence orthology; ISS sequence or structural similarity

Genes annotated directly (2):
- Carm1 (coactivator-associated arginine methyltransferase 1): enables, IDA PMID:17882261; IBA; ISO
- Prmt6 (protein arginine N-methyltransferase 6): enables, IMP PMID:22904064; ISS; IEA; ISO

GO term: histone H3R2 methyltransferase activity
Catalysis of the reaction: S-adenosyl-L-methionine + (histone H3)-arginine (position 2) = S-adenosyl-L-homocysteine + (histone H3)-N-methyl-arginine (position 2). This reaction is the addition of a methyl group to the arginine residue at position 2 of histone H3.
Identifier: GO:0070611
Synonyms: histone H3R2 arginine methyltransferase activity; histone methylase activity (H3-R2 specific); histone methyltransferase activity (H3-R2 specific); histone-arginine N-methyltransferase activity (H3-R2 specific); histone-H3R2 methyltransferase activity
Parent terms: is a protein-arginine N-methyltransferase activity; is a histone H3 methyltransferase activity
